# pyrimidine nucleobase catabolic process (GO:0006208)

Organism: Caenorhabditis elegans
Source: WormEnrichr library Coexpression Predicted GO Biological Process 2018
Set type: genes predicted for the term from their co-expression with genes already linked to it

Genes (186):
ZC190.4, gpd-2, Y70G10A.3, asp-2, myo-1, haao-1, asp-5, act-5, sptl-1, vha-6, hlh-11, pcp-3, dhcr-24, sma-5, pat-2, gtl-1, catp-7, sma-10, adt-2, prk-1, daf-22, acy-3, nhx-8, lev-11, C31H5.6,
bas-1, K07E3.4, kmo-1, gba-1, cex-2, abt-4, kgb-1, mbl-1, C01B10.3, ceh-18, Y32F6B.1, fbl-1, cpz-2, him-4, mgl-2, vha-5, tdo-2, nhx-2, mlc-1, pah-1, B0303.11, hif-1, inx-16, tpi-1, gas-1,
mca-2, K02F3.2, gpd-3, acl-7, zipt-2.1, sdha-1, fut-8, R07E3.1, trak-1, tat-2, C18B2.5, dpyd-1, pgp-12, hpd-1, nspg-6, dhs-28, snf-3, egl-15, smp-2, Y47G6A.5, C04E12.4, fshr-1, pgp-11, bar-1, faah-1,
asp-3, aagr-1, ctsa-2, kin-16, mec-5, unc-27, F26A3.4, ace-2, pcp-4, oatr-1, F21D12.3, aagr-2, K12H4.7, egl-8, mxl-3, tni-4, F35C8.5, asb-2, cnnm-2, aat-5, apy-1, mrp-1, vha-20, C14H10.3, saeg-1,
alp-1, itr-1, kin-2, slc-36.2, pgp-10, ncr-1, haf-4, gta-1, T16G12.1, twk-34, pat-12, K07E1.1, ctsa-3.1, twk-8, Y16B4A.2, cpna-1, aqp-7, kcc-1, pcp-2, pmt-2, vha-12, elo-2, catp-5, nep-2, pept-1,
eps-8, unc-82, got-1.2, F09E5.3, kcc-2, nhl-1, camt-1, gob-1, mlc-2, AC3.5, vha-16, prdh-1, pbo-4, amt-4, ZC434.9, srdh-1, mans-2, cept-1, sta-2, ppm-2, strt-10, aldo-1, mlt-7, gpa-12, lin-18,
rhr-1, asm-2, klf-1, sulp-7, asg-2, C26B9.5, gcp-2.1, deb-1, endu-2, pcp-1, tnt-2, pgp-3, F56F10.1, haf-9, tpa-1, bcat-1, nkb-3, spl-1, nrf-5, tax-6, egl-44, lfe-2, eat-6, tom-1, ccch-1,
csq-1, Y32F6A.4, ech-5, avr-15, vha-4, dlk-1, tmem-135, mup-2, pxl-1, pmt-1, asp-1
